Organism: Homo sapiens
Source: DisGeNET, all sources
Class: Disease or Syndrome

Score 0.1 to 0.3 (6):
SCARB2, CFTR, GBA1, PRSS1, SPINK1, CTRC

Score below 0.1, mostly text-mined (6):
- ACR (acrosin)
- ABCC2 (ATP binding cassette subfamily C member 2)
- KRT19 (keratin 19)
- VCAM1 (vascular cell adhesion molecule 1)
- SLC17A5 (solute carrier family 17 member 5)
- PSC (Cholangitis, primary sclerosing)

Disease: Obstruction of biliary tree
UMLS: C0400979
